# escrt i complex

Organism: Homo sapiens
Source: Harmonizome dataset COMPARTMENTS Curated Protein Localization Evidence Scores
Set type: cellular component
Association: protein-cellular component associations by integrating evidence from manual literature curation
Measurement: association by literature curation

An endosomal sorting complex required for transport. It consists of the class E vacuolar protein sorting (Vps) proteins and interacts with ubiquitinated cargoes. (Gene Ontology, GO_0000813)

Genes (9):
- VPS28 (VPS28 subunit of ESCRT-I)
- VPS37D (VPS37D subunit of ESCRT-I)
- VPS37C (VPS37C subunit of ESCRT-I)
- VPS37B (VPS37B subunit of ESCRT-I)
- VPS37A (VPS37A subunit of ESCRT-I)
- TSG101 (tumor susceptibility 101)
- UBAP1 (ubiquitin associated protein 1)
- MVB12B (multivesicular body subunit 12B)
- MVB12A (multivesicular body subunit 12A)
